Organism: Mus musculus
Source: singleCellBase
Tissue: Cochlea

Markers, PMID 32404924 (3):
Sox2, Cdkn1b, Prsss23

Cell type: Iscs, Cochlea
Papers: Characterization of the development of the Mouse cochlear epithelium at the single cell level
